# regulation of epidermal growth factor receptor signaling pathway (GO:0042058)

Organism: Drosophila melanogaster
Source: FlyEnrichr library GO Biological Process GeneRIF Predicted zscore
Set type: genes predicted for the term from their co-expression with genes already linked to it

Genes (23):
- Akap200 (A kinase anchor protein 200)
- aop (anterior open)
- ec (echinus)
- ex (expanded)
- gbb (glass bottom boat)
- Ge-1 (Ge-1)
- ihog (interference hedgehog)
- Kdm2 (Lysine demethylase 2)
- kto (kohtalo)
- kug (kugelei)
- kuz (kuzbanian)
- Lam (Lamin)
- Pabp2 (Pabp2)
- ptc (patched)
- robo1 (roundabout 1)
- sd (scalloped)
- Spc105R (Spc105-related)
- Src42A (Src oncogene at 42A)
- tara (taranis)
- Tollo (tollo)
- tsh (teashirt)
- Vang (Van Gogh)
- Wnt5 (Wnt oncogene analog 5)
